# peeling skin syndrome 2

Organism: Xenopus laevis
Source: Alliance of Genome Resources disease annotations
Evidence codes: IEA electronic annotation

A peeling skin syndrome that has material basis in homozygous or compound heterozygous mutation in the TGM5 gene on chromosome 15q15.2.

Associated genes (2):
- tgm5.L (transglutaminase 5 L homeolog): implicated via orthology, IEA based on TGM5 (Hsa)
- tgm5.S (transglutaminase 5 S homeolog): implicated via orthology, IEA based on TGM5 (Hsa)

Identifier: DOID:0070521
Synonyms: acral peeling skin syndrome; APSS; peeling skin syndrome, acral type; PSS2; TGM5-RELATED CONDITION; TGM5-RELATED DISORDERS
Parent terms: is a peeling skin syndrome
